GO term: arogenate dehydrogenase (NADP+) activity
Species: Arabidopsis thaliana
Database: Gene Ontology annotations
Description: Catalysis of the reaction: L-arogenate + NADP+ = L-tyrosine + NADPH + CO2.
Identifier: GO:0033730
Parent terms: is a arogenate dehydrogenase [NAD(P)+] activity
Aspect: molecular function
Evidence codes: IBA biological aspect of ancestor; IDA direct assay; IEA electronic annotation

Genes annotated directly (2):
- AT1G15710 (prephenate dehydrogenase family protein): enables, IDA PMID:11905963; IDA PMID:12354106; IEA; IBA
- AT5G34930 (arogenate dehydrogenase): enables, IDA PMID:12354106; IEA; IBA
